Organism: Homo sapiens
Source: Enrichr library PFOCR Pathways 2023
Set type: genes read from a pathway figure of a published paper
Resource: https://pfocr.wikipathways.org/

Genes (11):
RPE EDA CS GAPDH-PS15 RPIA MAL CIT ACE HPR PTS GAPDH

Gene list: PMC3962149 F1
Study: PMC3962149
